GO term: alkylated DNA binding
Species: Saccharomyces cerevisiae S288C
Database: Gene Ontology annotations
Description: Binding to an alkylated residue in DNA.
Identifier: GO:0032131
Parent terms: is a damaged DNA binding
Aspect: molecular function
Evidence codes: IBA biological aspect of ancestor

Genes annotated directly (1):
- MAG1 (DNA-3-methyladenine glycosylase II): enables, IBA
